Bernard-Soulier syndrome
Xenopus laevis, Alliance of Genome Resources disease annotations

A blood coagulation disease characterized by autosomal recessive inheritance of mucosal bleeding, purpuric skin bleeding, epistaxis, and menorrhagia with prolonged bleeding times, enlarged platelets and absence of platelet aggregation in response to von Willebrand factor that has material basis in mutation in the GP1BA gene, the GP1BB gene, or the GP9 gene which are subunits of the platelet membrane von Willebrand factor receptor complex, glycoprotein Ib. The forms of BSS caused by homozygous or compound heterozygous mutation in these genes are here referred to as types A1, B, and C, respectively.

Identifier: DOID:2217
Synonyms: BDPLT1; Bernard-Soulier thrombopathy; BSS; deficiency of platelet glycoprotein 1b; deficiency of platelet glycoprotein Ib; Giant Platelet Syndrome
Parent terms: is a autosomal recessive disease; is a blood platelet disease; is a syndrome; is a Inherited Blood Coagulation Disease
Evidence codes: IEA electronic annotation

Associated genes (3):
- gp1bb.L (glycoprotein Ib platelet subunit beta L homeolog): implicated via orthology, IEA based on GP1BB (Hsa)
- gp1bb.S (glycoprotein Ib platelet subunit beta S homeolog): implicated via orthology, IEA based on GP1BB (Hsa)
- vwf.L (von Willebrand factor L homeolog): implicated via orthology, IEA based on VWF (Hsa)
